Disease: beta^0^ Thalassemia
Species: Homo sapiens
Database: DisGeNET, all sources
UMLS: C0271980
Class: Disease or Syndrome

Score 0.1 to 0.3 (4):
- HBB (hemoglobin subunit beta)
- HBA1 (hemoglobin subunit alpha 1)
- HBA2 (hemoglobin subunit alpha 2)
- HBG1 (hemoglobin subunit gamma 1)

Score below 0.1, mostly text-mined (30):
HBD, HBG2, LINC01194, HBFQTL2, PMCH, TBX1, APOB, CD37, COX8A, FCGRT, FUT4, GATA1, GLS, HBE1, HBZ, HPFH2, IL6, SEA, STK3, TNF, TRIO, VWF, HBS1L, ACOT13, HAMP,
GGCT, OR13J1, MIR155, MIR451A, HBB-3'HS1
